Organism: Homo sapiens
Source: Enrichr library Jensen COMPARTMENTS
Set type: proteins located in a subcellular compartment
Resource: http://compartments.jensenlab.org/

Genes (28):
- BCCIP (BRCA2 and CDKN1A interacting protein)
- CCNA1 (cyclin A1)
- CCNA2 (cyclin A2)
- CCNC (cyclin C)
- CCND1 (cyclin D1)
- CCND2 (cyclin D2)
- CCND3 (cyclin D3)
- CCNE1 (cyclin E1)
- CCNE2 (cyclin E2)
- CCNH (cyclin H)
- CCNK (cyclin K)
- CCNL1 (cyclin L1)
- CCNL2 (cyclin L2)
- CCNQ (cyclin Q)
- CCNT1 (cyclin T1)
- CCNT2 (cyclin T2)
- CDK12 (cyclin dependent kinase 12)
- CDK13 (cyclin dependent kinase 13)
- CDK14 (cyclin dependent kinase 14)
- CDK2 (cyclin dependent kinase 2)
- CDK4 (cyclin dependent kinase 4)
- CDK6 (cyclin dependent kinase 6)
- CDK9 (cyclin dependent kinase 9)
- CDKN1A (cyclin dependent kinase inhibitor 1A)
- CDKN2D (cyclin dependent kinase inhibitor 2D)
- CKS1B (CDC28 protein kinase regulatory subunit 1B)
- CKS1BP7 (CDC28 protein kinase regulatory subunit 1B pseudogene 7)
- CKS2 (CDC28 protein kinase regulatory subunit 2)

Gene set: cyclin-dependent protein kinase holoenzyme complex
